Organism: Homo sapiens
Source: DisGeNET, curated associations
Class: Disease or Syndrome

Associated genes (6):
- RPE65 (retinoid isomerohydrolase RPE65): score 0.50; CTD, GENOMICS_ENGLAND; 1 papers
- LRP2 (LDL receptor related protein 2): score 0.30; CTD; 1 papers
- RLBP1 (retinaldehyde binding protein 1): score 0.30; CTD; 1 papers
- LRAT (lecithin retinol acyltransferase): score 0.30; CTD; 1 papers
- PLK4 (polo like kinase 4): score 0.30; CTD; 1 papers
- INPP5E (inositol polyphosphate-5-phosphatase E): score 0.30; CTD; 1 papers

Disease: Eye Diseases, Hereditary
UMLS: C0015398
